Organism: Candida parapsilosis CDC317
Source: Gene Ontology annotations
Aspect: biological process
Evidence codes: IEA electronic annotation

Genes annotated directly (1):
- CPAR2_208050 (uncharacterized protein): acts upstream of or within, IEA

GO term: ammonium transmembrane transport
The process in which ammonium is transported across a membrane. Ammonium is the cation NH4+.
Identifier: GO:0072488
Synonyms: ammonium membrane transport
Parent terms: is a transmembrane transport; is a nitrogen compound transport
